Organism: Homo sapiens
Source: PathWhiz, Enrichment Map gene sets

Genes (7):
SLC2A1, SLC2A4, GSTO1, AQP7, AS3MT, AQP9, PNP

Pathway: Arsenate Detoxification
Identifier: PW122396
